Set: MP_INCREASED_SUSCEPTIBILITY_TO_AGE_RELATED_HEARING_LOSS
Species: Mus musculus
Database: MSigDB 2026.2.Mm, Mammalian Phenotype Ontology
Description: greater than normal loss of hearing associated with advancing age, manifest as reduced ability to perceive or discriminate sounds; the pattern and age of onset vary
Exact source: MP:0004748

Members (24):
- Actb (actin, beta)
- Actg1 (actin, gamma, cytoplasmic 1)
- Adgrv1 (adhesion G protein-coupled receptor V1)
- Atp2b2 (ATPase, Ca++ transporting, plasma membrane 2)
- Barhl1 (BarH like homeobox 1)
- Cdh23 (cadherin related 23 (otocadherin))
- Col1a1 (collagen, type I, alpha 1)
- Cs (citrate synthase)
- Fam136a
- Fbxo2 (F-box protein 2)
- Fign (fidgetin)
- Fscn2 (fascin actin-bundling protein 2)
- Ldhb (lactate dehydrogenase B)
- Lrp2 (low density lipoprotein receptor-related protein 2)
- Myh9 (myosin, heavy polypeptide 9, non-muscle)
- Myo7a (myosin VIIA)
- Ndp (Norrie disease (pseudoglioma) (human))
- Nfkb1 (nuclear factor of kappa light polypeptide gene enhancer in B cells 1, p105)
- Ngfr (nerve growth factor receptor (TNFR superfamily, member 16))
- Polg (polymerase (DNA directed), gamma)
- Ptprq (protein tyrosine phosphatase receptor type Q)
- Slc44a2 (solute carrier family 44, member 2)
- Sod1 (superoxide dismutase 1, soluble)
- Tnfrsf11b (tumor necrosis factor receptor superfamily, member 11b (osteoprotegerin))
